folic acid transmembrane transporter activity
Sus scrofa, Gene Ontology annotations

Enables the transfer of folic acid (pteroylglutamic acid) from one side of a membrane to the other. Folic acid is widely distributed as a member of the vitamin B complex and is essential for the synthesis of purine and pyrimidines.

Identifier: GO:0008517
Synonyms: folate transmembrane transporter activity; folate transporter activity; vitamin B9 transporter activity; vitamin M transporter activity
Parent terms: is a dicarboxylic acid transmembrane transporter activity; is a modified amino acid transmembrane transporter activity; is a vitamin transmembrane transporter activity
Child terms with annotated genes: folic acid:proton symporter activity (1)
Aspect: molecular function
Evidence codes: IEA electronic annotation

Genes annotated directly (1):
- SLC46A1 (solute carrier family 46 member 1): enables, IEA
